# Light melanocyte

Organism: Homo sapiens
Source: miEAA, Published cell specific mature

microRNAs (13):
- hsa-miR-3184-5p
- hsa-miR-4423-5p
- hsa-miR-4431
- hsa-miR-506-3p
- hsa-miR-507
- hsa-miR-508-3p
- hsa-miR-509-3p
- hsa-miR-510-5p
- hsa-miR-513a-5p
- hsa-miR-513b-5p
- hsa-miR-513c-5p
- hsa-miR-514a-3p
- hsa-miR-514b-5p
